Relations of Homo sapiens DDAH2 in MSigDB transcription factor motif sets, through Pathway Commons

DDAH2 has its expression controlled by CEBPG; KAT2B; MAZ; MYOD1; PAX4; RXRA; SOX9; SP1; TAL1; TCF3; TCF4; TFCP2; VDR; ZEB1.